GO term: cytokine binding
Species: Danio rerio
Database: Gene Ontology annotations
Description: Binding to a cytokine, any of a group of proteins that function to control the survival, growth and differentiation of tissues and cells, and which have autocrine and paracrine activity.
Identifier: GO:0019955
Parent terms: is a protein binding
Child terms with annotated genes: chemokine binding (23); interleukin-4 binding (2); BMP binding (4); tumor necrosis factor binding (1); transforming growth factor beta binding (3); granulocyte colony-stimulating factor binding (1)
Aspect: molecular function
Evidence codes: IBA biological aspect of ancestor; IEA electronic annotation

Genes annotated directly: enables, IEA (4):
- csf1ra (colony stimulating factor 1 receptor, a)
- csf1rb (colony stimulating factor 1 receptor, b)
- kita (KIT proto-oncogene, receptor tyrosine kinase a)
- kitb (KIT proto-oncogene, receptor tyrosine kinase b)

Genes annotated directly: enables, IBA (4):
prlra, prlrb, lifra, tnfrsf11a

Further genes annotated to more specific terms (33):
ackr3a ackr4a ackr4b ccr12a ccr12b.2 ccr2 ccr6a ccr6b ccr9a ccr9b chrd cxcr2 cxcr3.1 cxcr3.2 cxcr3.3 eng grem1b il2rgb il4r.1 itgb1a nbl1 rxfp3.2a rxfp3.3a1 rxfp3.3a2 rxfp3.3a3
si:cabz01093077.1 si:ch211-112c15.8 si:ch211-207g17.3 sostdc1b tgfbr2l wfikkn1 xcr1a.1 xcr1b.3
